ZNF286A (zinc finger protein 286A)
Homo sapiens, ChEA3 tissue library, other lower GI

Content: genes co-expressed with the factor in samples of this tissue

Co-expressed genes (300):
CEP170, SMAD5, MIB1, PYGO1, ZNF678, ATF2, QSER1, ZNF736, ZNF254, PCNX4, ZNF354C, LRP6, HACE1, ZNF594, ZNF260, MATR3, XPO4, ZNF638, INPP5F, PRDM5, TMEM106B, ZNF484, ZNF510, PUS7L, KLHL7,
ALG10B, CDK14, FRS2, SMARCAD1, PFN1P2, ZNF84, FANCM, HECTD2, CCDC88A, PRKD3, KATNAL1, ZNF17, ATF7IP, CH17-64J14.4, NLGN1, ZNF644, UBE3A, ZNF709, PTEN, HAUS6, PIAS2, CLOCK, DZIP3, ARHGAP28, G2E3,
WDR41, CDC27, ZMYM4, TTC3, MICU3, KLHL11, TRIM33, USP37, CEP85L, HLTF, USP46, MTAP, ZNF148, STXBP4, ZNF300, ZBTB44, ZYG11B, PPIP5K2, PTAR1, AKAP11, OR11A1, ATRX, ZNF184, SP3, SPATA7,
AP000866.1, ASB4, ZNF441, CHML, ZNF699, KLF12, KANSL1L, ZMYM2, PHF20L1, MFAP3, TOP2B, CCDC14, CEP120, GMPS, RC3H1, GGNBP1, ZFYVE9, OSBPL8, CRYZP1, CAMSAP2, WRN, ZNF37A, HCFC2, TUT4, DDHD1,
NCBP1, FER, CREB1, TRMT5, IPO11, ZNF519, EPC2, ZNF81, ZFP28, ZNF780B, ZNF12, RBM26, MAP4K5, SP4, LATS1, CDH12P2, ABI2, SMARCA5, RCBTB2, MAP3K7, LECT2, RBM12B, RLIM, CAPS2, RIF1,
ZFP1, MED13, ANGEL2, CASD1, PIK3C3, ATP11C, MEX3C, UGGT2, TAS2R14, PTPN4, NEDD1, DIS3, EMSY, ZNF420, MON2, PTBP2, DYNC2H1, FKTN, GNPDA2, ZNF780A, POT1, PLEKHA8, TAF2, CPSF6, ZNF627,
PCM1, BEND6, ZNF624, GPR180, WDR36, FBXL4, NIN, WDR35, GTF3C3, HTRA4, RPRD1A, XPO1, GYPE, PDE6C, SMAD4, ZFX, ZBED5, TCF12, BRAF, SUV39H2, ZNF649, PHC3, RASA1, GPATCH2L, SLC39A10,
SENP6, LTN1, BRWD1, ZBTB37, MAP3K1, TCF4, SMC6, ARID2, ICE2, AQR, ST6GAL2, TAS2R15P, ZNF112, ZNF280D, AC000367.1, TOGARAM1, SESN3, OSBPL9, ZNF229, ZKSCAN8, BMPR2, ZNF518B, RBBP9, TMED8, ZNF41,
ZNF107, ZNF248, TASOR2, SPRED1, RAB11FIP2, AFF4, PCDH15, EFCAB7, CPN2, RNF169, HECTD1, RAD51B, DCAF16, RBAK, ZNF772, AEBP2, KRABD5, TET1, NFAT5, NHLRC2, TNKS, SNX13, ZBTB41, RP11-536C10.3, ZNF37BP,
ABCA11P, PPAT, AL596220.1, DCP2, LNPK, TOPBP1, ZBTB33, CAND1, NUP58, OXR1, ZDBF2, TECRL, TAS2R64P, BCLAF1, EIF2AK2, PDS5A, USP31, RYK, DHX57, ZZZ3, RMP64, TAS2R31, MARCHF7, RICTOR, RFX7,
SLFN12, BRD10, STAG1, PDE7A, TIA1, NUP133, ST6GALNAC3, TNPO1, TET2, ZMYM1, APLF, QKI, CHM, ERCC6L2, PABPC4L, UBA6, FAM120C, ASF1A, TASOR, G3BP1, MANEA, FZD3, CACHD1, ZNF43, ADAM22,
RSPRY1, EPM2AIP1, TRIM23, ZPBP2, ZFR, ATXN1, RNF150, SAMTOR, UBXN2B, RUFY2, MKLN1, MAP4K3, PTPRG, ATM, MED23, NUDT13, SPIN1, VEZF1, TENT2, RLF, BRWD3, ZNF207, MAPK8, RP11-453N18.1, VMA21
